Cartilage Diseases
Homo sapiens, DisGeNET, curated associations

UMLS: C0007302
Class: Disease or Syndrome

Associated genes (6):
- COL2A1 (collagen type II alpha 1 chain): score 0.32; CTD; 1 papers
- COL11A2 (collagen type XI alpha 2 chain): score 0.30; CTD; 1 papers
- EDN1 (endothelin 1): score 0.30; CTD; 1 papers
- FGF14 (fibroblast growth factor 14): score 0.30; CTD; 1 papers
- GATA2 (GATA binding protein 2): score 0.30; CTD; 1 papers
- NPPC (natriuretic peptide C): score 0.30; CTD; 1 papers
